# Kinome_161

Organism: Homo sapiens
Source: DSigDB
Evidence: kinase inhibitor profiling, Roche panel

Targets (3):
- CDK9 (cyclin dependent kinase 9): Ki 2.51189 nM
- CDC7 (cell division cycle 7): Ki 0.251189 nM
- CLK4 (CDC like kinase 4): Ki 1.99526 nM
